Organism: Homo sapiens
Source: ChEA3 tissue library, adipose
Content: genes co-expressed with the factor in samples of this tissue

Co-expressed genes (300):
EXT1, MBOAT2, CLCF1, MEX3C, ADAM10, ABHD17C, SNX25, LRP12, MICAL2, HOMER1, CDH2, TPM1, KRT8P18, LMO7, GDF6, P4HA3, SRP54, ACTR3, FN1, P4HA1, CTPS1, VCAN, PPIAP22, FZD7, RP11-550F7.1,
THBS1, ETV5, COL12A1, ATP2B1, CDH11, SPHK1, MARCKS, FLNC, IER5L, CALU, TUBBP6, INHBA, DSP, CNOT6LP1, DACT1, NREP, STT3A, SEC14L1P1, KCNH1, PGM2L1, EIF2S2P4, ATP2A2, FRMD6, NTNG2, ALPK2,
DDAH1, HSPA13, SACK1G, XPOTP1, ARF6, AC016739.2, PTP4A1, KCNK2, COL13A1, BDKRB1, HS3ST3A1, WNK4, PTK7, ULBP2, KCTD17, JMJD6, HIF1A, IQCJ-SCHIP1, ADAM12, ADAMTS6, EVA1A, TNFRSF12A, MARCHF4, CDK8, COL16A1,
MAPK6, RP11-717K11.2, RP11-603B24.2, SYNCRIP, MTHFD1L, ACTG1P14, SOCS5, MTHFD2, SERPINH1P1, RPSAP53, DHX15, FAP, SEC24D, BRSK1, GLI2, POSTN, GREM2, SSTR1, KIAA1549L, RAI14, PDE1C, LIMS4, TPBG, TMEM200A, SERPINB7,
CDKL2, P4HA2, RPL7AP66, SULF1, COPB2, SSX2IP, TBC1D19, TIAM2, IPO7, RP11-439L8.2, EIF3EP1, SLC7A1, VDR, DCUN1D5, PPP1R14C, GALNT10, SERPINE2, RAB3B, ASAH2, PCDHGA12, CBFB, NAP1L1P3, NPTN, CEMIP, RP11-321N4.5,
SYNJ2, GARS1, TUBA1A, HSPE1-MOB4, NCS1, SLC7A5, ENTPD7, THBS2, UCK2, IPO8P1, ITGA5, SMYD3, IKBIP, NAP1L1P1, NAA15, PTGER1, RAB11FIP5, HAS1, CHSY1, KRT7, LRP4, TMEM217, CCIN, MYO1B, SUPT20HL2,
MOXD1, BASP1, PVR, GLS, PDLIM5, HSPA9P1, UGDH, EPHB3, PDIA3P1, NGF, BICD2, PPFIA4, TSPAN5, FBN1, LARP4P, TGIF1, QSOX1, SLC38A1, AP4E1, LOXL3, COL1A2, OSBPL3, ARSI, SPCS2P4, RP11-350E12.5,
SNAI1, PPP1R3C, EIF4A1P10, RP11-193H5.2, KDM5B, CKAP4, UBAP2L, RP11-64K7.1, CARNMT1, EEF1A1P5, CSNK1A1, KBTBD8, ACTBP14, XDH, KRT8P33, RP11-603K19.1, AC078899.1, MYOF, YIPF5, CACNA1C, KLF7P1, SHROOM3, VASN, RP11-231C18.3, IER5,
COL5A1, RP11-259P15.3, ATP8B2, DNAJB5, EPRS1, PPP2CA, RC3H2, RP11-39C10.1, SH3RF1, NPM1P46, GPR176, EIF2S2P3, CLIC4, GRAMD2B, RPL7AP6, RP11-1166P10.1, AC113404.1, SEC24A, SPOCK1, FZD8, CMKLR2, CDK7P1, KIF3C, ADAM19, HAPLN1,
RAB33A, BRAFP1, ABTB2, ITGA11, RAB23, PORCN, PRR7, RAB6D, HSP90B2P, ZNF625-ZNF20, BCAT1, UTP25, PTBP1P, IER3, CTNNB1, RP1-241P17.4, MSANTD3, ADORA2B, CDK14, LTBP2, AC006028.11, SRF, SGTB, BDNF, AC073610.5,
SLC6A9, FKBP1C, SLC38A2, MAPRE1P1, SLC22A15, PRKCA, EEF1A1P29, HNRNPA1L3, RPL7P57, SETP6, RP11-364L4.1, MKRN4P, MEX3B, AC016831.6, BRCA1, ACTG1P15, PLXNA1, CTAGE1, MSANTD3-TMEFF1, KCTD9P2, IRX3, ELL2P1, TNIK, KRT87P, PLEKHA3P1,
RAP1BP1, PLPP4, RANBP9, GRK6P1, CLDN18, C1GALT1P1, EIF4HP1, REXO2, TMEFF1, HSP90AA6P, RPL5P8, AFAP1, MB21D2, TENM2, LOX, PTPRD, AC013399.3, CCT5P1, RP11-177C12.4, RPL4P2, RPL10P1, PABPC3, RRAD, MTCL1, PODNL1

Transcription factor: ZNF281 (zinc finger protein 281)
